# histone isonicotinyltransferase activity

Organism: Mus musculus
Source: Gene Ontology annotations
Aspect: molecular function
Evidence codes: IEA electronic annotation; ISO sequence orthology; ISS sequence or structural similarity

Catalysis of the reaction: isonicotinyl-CoA + histone = coA + N(6)-isonicotinyl-histone.

Genes annotated directly (1):
- Ep300 (E1A binding protein p300): enables, ISS; IEA; ISO

Identifier: GO:0140230
Parent terms: is a histone modifying activity
